Organism: Homo sapiens
Source: miEAA, NPInter precursor

microRNAs (2):
hsa-mir-411 hsa-mir-6807

microRNA set: NONHSAG012029
